microRNA set: hsa circ 0001368
Species: Homo sapiens
Database: miEAA, NPInter mature

microRNAs (1):
hsa-miR-6506-5p
